Organism: Mus musculus
Source: miEAA, miRBase Seed family mature

microRNAs (1):
- mmu-miR-7665-3p

microRNA set: GCCAGGU
